type 1 diabetes mellitus 5
Homo sapiens, Rat Genome Database disease ontology annotations

A type 1 diabetes mellitus that has material basis in mutation of the SUMO4 gene on chromosome 6q25.1.

Identifier: DOID:0110744
Synonyms: IDDM5; insulin-dependent diabetes mellitus 5; T1D5
Parent terms: is a type 1 diabetes mellitus
Evidence codes: EXP inferred from experiment; IAGP association of genotype and phenotype

Genes annotated directly (1):
- SUMO4 (small ubiquitin like modifier 4): EXP from CTD; IAGP from OMIM
